Organism: Homo sapiens
Source: miEAA, miRTarBase mature

microRNAs (15):
hsa-miR-135a-5p hsa-miR-135b-5p hsa-miR-3117-5p hsa-miR-3125 hsa-miR-3916 hsa-miR-4257 hsa-miR-4639-3p hsa-miR-514a-3p hsa-miR-514b-3p hsa-miR-5581-3p hsa-miR-587 hsa-miR-6777-3p hsa-miR-6817-3p hsa-miR-6847-5p hsa-miR-6859-5p

microRNA set: VNN3
